Organism: Homo sapiens
Source: Orphanet rare diseases and associated genes

Associated genes (1):
- MAB21L1 (mab-21 like 1): disease-causing germline mutation(s), PMID:30487245

Disease: Cerebello-oculo-facio-genital syndrome
A rare genetic multiple congenital anomalies/dysmorphic syndrome characterized by global developmental delay, intellectual disability, absent scrotum or labia majora, absent or underdeveloped nipples and a tuft of hair extruding from the lactiferous ducts, bilateral corneal opacities, and dysmorphic craniofacial features (microcephaly, short forehead, and ear abnormalities, among others). Patients also show horizontal nystagmus and ataxic gait. Brain MRI reveals small cerebellar hemispheres and vermis and a small pons.
Identifier: ORPHA:495875
Parent terms: is a Syndrome with a cerebellar malformation as a major feature; is a Multiple congenital anomalies/dysmorphic syndrome-intellectual disability; is a Syndromic urogenital tract malformation; is a Genetic syndrome with a cerebellar malformation as a major feature; is a Genetic multiple congenital anomalies/dysmorphic syndrome-intellectual disability; is a Syndromic corneal dystrophy
